Organism: Homo sapiens
Source: miEAA, miRBase Seed family mature

microRNAs (2):
- hsa-miR-6729-5p
- hsa-miR-4649-5p

microRNA set: GGGCGAG
